# CSNK1G3 (casein kinase 1 gamma 3)

Organism: Homo sapiens
Source: KEA3, mentha library
Content: binding partners from mentha

Interacting proteins (36):
- CSNK1G1 (casein kinase 1 gamma 1)
- MDFI (MyoD family inhibitor)
- DRICH1 (aspartate rich 1)
- LIMA1 (LIM domain and actin binding 1)
- PLEKHA7 (pleckstrin homology domain containing A7)
- MRPL34 (mitochondrial ribosomal protein L34)
- TSPAN3 (tetraspanin 3)
- GJB7 (gap junction protein beta 7)
- ISG20 (interferon stimulated exonuclease gene 20)
- DUSP22 (dual specificity phosphatase 22)
- MED21 (mediator complex subunit 21)
- ARRDC3 (arrestin domain containing 3)
- ANKRD13A (ankyrin repeat domain 13A)
- PROSER2 (proline and serine rich 2)
- PPP1R14A (protein phosphatase 1 regulatory inhibitor subunit 14A)
- MRAP2 (melanocortin 2 receptor accessory protein 2)
- CSNK1G3 (casein kinase 1 gamma 3)
- SYNPO (synaptopodin)
- KRTAP10-10 (keratin associated protein 10-10)
- DBNDD2 (dysbindin domain containing 2)
- GPR156 (G protein-coupled receptor 156)
- RNF11 (ring finger protein 11)
- SLC37A3 (solute carrier family 37 member 3)
- CSNK1G2 (casein kinase 1 gamma 2)
- CACNG5 (calcium voltage-gated channel auxiliary subunit gamma 5)
- ELAVL1 (ELAV like RNA binding protein 1)
- LRRK2 (leucine rich repeat kinase 2)
- SERHL2 (serine hydrolase like 2)
- RD3 (RD3 regulator of GUCY2D)
- SDC1 (syndecan 1)
- UBB (ubiquitin B)
- CYP2S1 (cytochrome P450 family 2 subfamily S member 1)
- TUBB (tubulin beta class I)
- S1PR2 (sphingosine-1-phosphate receptor 2)
- UBXN7 (UBX domain protein 7)
- ANKRD13D (ankyrin repeat domain 13D)
